Relations of Homo sapiens KLC3 in curated interaction databases, through Pathway Commons

KLC3 interacts with ABI3 (IntAct/BioGRID) [PMID 25416956]; ACBD5 (IntAct/BioGRID) [PMID 26496610]; ACTR10 (BioGRID) [PMID 33961781]; APBB2 (IntAct) [PMID 32814053]; ATG16L1 (BioGRID) [PMID 33961781]; ATP23 (IntAct/BioGRID) [PMID 32296183]; BAG6 (IntAct/BioGRID) [PMID 26496610]; BBS5 (IntAct/BioGRID) [PMID 25416956]; BHLHE41 (IntAct/BioGRID) [PMID 26496610]; BICDL2 (IntAct/BioGRID) [PMID 25416956, 31515488, 32296183]; C2orf69 (IntAct/BioGRID) [PMID 26496610]; CBY1 (IntAct/BioGRID) [PMID 27173435]; CBY2 (IntAct/BioGRID) [PMID 25416956]; CCDC174 (IntAct/BioGRID) [PMID 26496610]; CCNB1 (IntAct/BioGRID) [PMID 26496610]; CCNH (IntAct/BioGRID) [PMID 25416956, 31515488]; CD99L2 (IntAct/BioGRID) [PMID 26496610]; CDK6 (BioGRID) [PMID 33961781]; CENPP (IntAct/BioGRID) [PMID 25416956]; CEP57L1 (IntAct/BioGRID) [PMID 21516116, 25416956]; CHAT (IntAct) [PMID 32814053]; CHRNA3 (BioGRID) [PMID 33961781]; CROCC (HPRD) [PMID 12427867]; CT55 (IntAct/BioGRID) [PMID 32296183]; CUL2 (IntAct/BioGRID) [PMID 21145461].
KLC3 interacts with DAPK2 (IntAct/BioGRID) [PMID 26496610]; DCTN6 (BioGRID) [PMID 33961781]; DMAC2L (IntAct/BioGRID) [PMID 26496610]; DNAJB6 (IntAct) [PMID 32814053]; DTNBP1 (BioGRID) [PMID 33961781]; DTX2 (IntAct/BioGRID) [PMID 25416956]; DYNC1I1 (BioGRID) [PMID 18784752]; EXO1 (IntAct/BioGRID) [PMID 26496610]; FGFR3 (IntAct) [PMID 32814053]; FHIP1A (IntAct/BioGRID) [PMID 34882091]; FHIP2A (IntAct) [PMID 34882091]; FHIP2B (IntAct/BioGRID) [PMID 34882091]; FKBP1A (IntAct) [PMID 32814053]; GAPDHS (BioGRID) [PMID 33961781]; GEM (BioGRID) [PMID 25416956]; GSDME (BioGRID) [PMID 33961781]; HIP1R (BioGRID) [PMID 33961781]; HRAS (IntAct) [PMID 32814053]; HSPA2 (IntAct) [PMID 32814053]; HTRA2 (IntAct) [PMID 32814053]; IHO1 (IntAct/BioGRID) [PMID 25416956]; IMP3 (IntAct/BioGRID) [PMID 25416956]; ITGB4 (IntAct/BioGRID) [PMID 26496610]; KCTD3 (IntAct/BioGRID) [PMID 27173435]; KDM1A (BioGRID) [PMID 25416956].
KLC3 interacts with KIF13B (IntAct/BioGRID) [PMID 27173435]; KIF5A (BioGRID/HPRD) [PMID 9624122, 10491391, 33961781]; KIF5B (IntAct/BioGRID/HPRD) [PMID 9624122, 10491391, 26496610, 33961781, 35271311]; KIF5C (BioGRID/HPRD) [PMID 11319135, 33961781]; KLC1 (IntAct/BioGRID/HPRD) [PMID 9624122, 26496610, 28514442, 33961781]; KLC2 (IntAct/BioGRID) [PMID 26496610, 33961781, 35271311]; KLC4 (IntAct/BioGRID) [PMID 26496610, 33961781]; KLF11 (IntAct) [PMID 32814053]; KLHL21 (IntAct/BioGRID) [PMID 32296183]; KRT13 (IntAct/BioGRID) [PMID 25416956]; KRT15 (IntAct/BioGRID) [PMID 25416956]; LYST (IntAct/BioGRID) [PMID 26496610]; MBIP (IntAct/BioGRID) [PMID 25416956]; MCC (BioGRID) [PMID 33961781]; MEF2A (BioGRID) [PMID 33961781]; MYCL (IntAct/BioGRID) [PMID 28514442, 33961781]; MYH1 (IntAct/BioGRID) [PMID 26496610]; NDC80 (IntAct/BioGRID) [PMID 25416956]; NDUFA8 (IntAct/BioGRID) [PMID 26496610]; NECAB2 (IntAct/BioGRID) [PMID 25416956]; NEFL (IntAct/BioGRID) [PMID 26871637]; NFKB2 (IntAct/BioGRID) [PMID 26496610]; NFKBIL1 (IntAct/BioGRID) [PMID 26496610]; NGDN (IntAct/BioGRID) [PMID 26496610]; NOLC1 (IntAct/BioGRID) [PMID 26496610].
KLC3 interacts with NOS1AP (IntAct/BioGRID) [PMID 26496610]; NUP58 (IntAct) [PMID 32814053]; ORC4 (IntAct/BioGRID) [PMID 26496610]; PCBD2 (IntAct/BioGRID) [PMID 32296183]; PCMT1 (IntAct/BioGRID) [PMID 26496610]; PDE4DIP (IntAct/BioGRID) [PMID 25416956]; PEX26 (IntAct) [PMID 32814053]; PPIL2 (IntAct/BioGRID) [PMID 26496610]; PRKN (BioGRID) [PMID 35509820]; PRPH (IntAct) [PMID 32814053]; QARS1 (IntAct/BioGRID) [PMID 25416956]; RAB3IP (IntAct/BioGRID) [PMID 27173435]; RBBP6 (IntAct/BioGRID) [PMID 26496610]; RGPD5 (BioGRID) [PMID 33961781]; RGPD6 (BioGRID) [PMID 33961781]; RGPD8 (BioGRID) [PMID 33961781]; RNF40 (IntAct/BioGRID) [PMID 26496610]; S100A2 (BioGRID) [PMID 33961781]; S100P (BioGRID) [PMID 33961781]; SERBP1 (BioGRID) [PMID 33961781]; SF1 (IntAct/BioGRID) [PMID 26496610]; SFN (IntAct) [PMID 36931259]; SH3KBP1 (BioGRID) [PMID 33961781]; SMAD4 (BioGRID) [PMID 31932471]; SMARCB1 (IntAct/BioGRID) [PMID 27229929].
KLC3 interacts with SNAP47 (IntAct/BioGRID) [PMID 25416956]; STX11 (IntAct/BioGRID) [PMID 25416956]; SUN1 (BioGRID) [PMID 33961781]; SVIL (IntAct/BioGRID) [PMID 26496610]; SYMPK (IntAct/BioGRID) [PMID 26496610]; SYNE4 (IntAct/BioGRID) [PMID 26186194, 28514442, 33961781]; TCF4 (IntAct/BioGRID) [PMID 25416956]; TRAK2 (BioGRID) [PMID 33961781]; TRIM26 (IntAct/BioGRID) [PMID 26496610]; TSNAX (IntAct/BioGRID) [PMID 25416956, 32296183, 33961781]; USHBP1 (IntAct/BioGRID) [PMID 25416956, 32296183]; VPS52 (IntAct/BioGRID) [PMID 25416956]; WAC (IntAct/BioGRID) [PMID 25416956]; WASHC1 (BioGRID) [PMID 32296183]; XRCC4 (BioGRID) [PMID 33961781]; YWHAB (IntAct/BioGRID) [PMID 28514442, 33961781, 35271311]; YWHAE (IntAct/BioGRID) [PMID 17979178, 33961781, 35271311, 36931259]; YWHAG (IntAct/BioGRID/HPRD) [PMID 15324660, 17353931, 28514442, 33961781, 36931259]; YWHAH (IntAct/BioGRID/HPRD) [PMID 11969417, 17979178, 28514442, 33961781]; YWHAQ (IntAct/BioGRID/HPRD) [PMID 15324660, 28514442, 33961781]; YWHAZ (IntAct/BioGRID) [PMID 15161933, 28514442, 33961781, 35271311]; ZNF417 (IntAct/BioGRID) [PMID 25416956]; ZNF572 (IntAct/BioGRID) [PMID 25416956].
KLC3 is in a complex with HOOK2 (CORUM) [PMID 28003339]; LRGUK (CORUM) [PMID 28003339]; RIMBP3 (CORUM) [PMID 28003339].